autoimmune
Homo sapiens, Harmonizome dataset GeneRIF Biological Term Annotations

Set type: biological term
Association: gene-biological term associations from literature-supported statements describing functions of genes
Measurement: association by literature curation

Genes (449):
A2ML1, ABCB1, ABCF1, ACP5, ACTN1, ADAMTS13, ADAR, ADIPOQ, ADORA3, ADRB2, AGER, AIRE, AIS2, AIS3, AKT1, AMY2A, ANGPT1, ANGPT2, ANXA11, APCS, APOA1, APOE, APOH, AQP4, ARG1,
ARHGAP35, ARID5B, ARRB1, ASGR1, AXL, BAK1, BANK1, BAX, BCL2, BCL2L1, BDKRB1, BDNF, BIRC5, BLK, BTK, C1GALT1C1, C3, C4A, C4B, CA2, CACNA1D, CALCA, CALM1, CALR, CAPN5,
CASP10, CASP8, CASR, CBLB, CCL1, CCL17, CCL2, CCL21, CCL22, CCL3L1, CCR4, CCR5, CCR6, CCR8, CCR9, CD14, CD1D, CD200, CD200R1, CD22, CD226, CD24, CD274, CD276, CD38,
CD3G, CD4, CD40, CD40LG, CD44, CD47, CD55, CD58, CD59, CD63, CD70, CDH5, CDKN1A, CEACAM1, CENPI, CERS6, CFH, CFHR1, CFTR, CHGA, CHRM2, CHRM3, CIITA, CKB, CLEC16A,
COCH, COL17A1, CPB2, CPE, CR1, CR2, CRP, CSF2, CSPG4, CST2, CTLA4, CUZD1, CXCL10, CXCL11, CXCL12, CXCL8, CXCL9, CXCR3, CYP1A2, CYP21A2, CYP27B1, CYP2D6, CYP2R1, DBH, DBT,
DEXI, DHCR7, DIO2, DLAT, DNASE1, DNASE1L3, DNASE2, DPYSL5, DSG1, DSG3, DUOX2, EBI3, ENOX1, EOMES, EPO, ESD, EZR, FADD, FAM167A, FAS, FASLG, FBXO32, FCER1A, FCGR1A, FCGR2A,
FCGR2B, FCGR3A, FCGR3B, FCRL1, FCRL3, FGF21, FLT3LG, FMR1, FOXE1, FOXO3, FOXP3, FSTL1, GAD2, GAPDH, GAST, GATA4, GC, GHRL, GIMAP5, GJA1, GLRA1, GPR39, GSTT1, GZMB, HAVCR2,
HELZ2, HGF, HIVEP3, HLA-A, HLA-B, HLA-DOA, HLA-DOB, HLA-DQA1, HLA-DQB1, HLA-DRB1, HLA-DRB3, HLA-DRB4, HLA-DRB5, HLA-G, HMGB1, HNMT, HNRNPA2B1, HNRNPD, HPSE, HRH4, HSP90B1, HSPA1B, HSPB1, HSPD1, HSPE1,
ICAM1, ICOS, ICOSLG, ID2, IDO1, IER3, IFI16, IFIH1, IFNA1, IFNB1, IFNW1, IGHE, IKBKB, IL10, IL12A, IL12B, IL13, IL15, IL16, IL17A, IL17F, IL18, IL1B, IL1R2, IL2,
IL21, IL23A, IL23R, IL2RA, IL32, IL33, IL33R, IL4, IL4R, IL5, IL6, IL6R, IL6ST, IL7, IL7R, IL9, INS, IP6K2, IRAK4, IRF1, IRF5, ISCA1, ITCH, ITGA2B, ITGAM,
ITGAX, ITGB3, JAK1, KCNA3, KCNB1, KCNK3, KCNK9, KCNRG, KIR3DS1, KRAS, KRT14, KRT18, KRT8, LAIR2, LAT, LCE3B, LCE3C, LEP, LGALS1, LGALS8, LGALS9, LGR4, LILRB1, LTF, MAN2A1,
MAPK1, MAPK14, MBL2, MBP, MCAM, MICA, MICB, MIF, MIR146A, MIR155, MIR200A, MIR326, MLANA, MMP9, MOG, MSH6, MST1R, MTOR, MUSK, MYD88, MYO9B, NAA25, NCF1, NEWENTRY, NFKB1,
NFKBIA, NIN, NKX2-1, NLRP1, NLRP3, NLRP5, NOD2, NOS2, NRAS, NUCB2, NUP210, OPRD1, P2RX7, P3H4, PADI2, PARP1, PDCD1, PDCD1LG2, PECAM1, PHGDH, PIK3CA, PKM, PKP3, PLA2R1, POMC,
PPARD, PRDX2, PRDX3, PRDX4, PRL, PRSS1, PRSS16, PRTN3, PSMD4, PSME1, PSME3, PTPN22, PTPN6, PTPRC, PTPRN, PTX3, RAC2, RBBP4, RETN, RLBP1, RO60, S100A8, S100A9, S1PR1, SAMD9,
SAMHD1, SCN5A, SEPSECS, SERPINB2, SERPINB5, SERPINH1, SGK1, SH2B3, SIAE, SIRPA, SLC11A1, SLC26A4, SLC30A8, SLC3A2, SLC5A11, SMOC2, SNRNP70, SOCS1, SOCS3, SOD2, SPP1, SPRY4, SRC, SSB, STAT3,
STAT4, STAT5A, STAT5B, STAT6, STIM1, STK17B, SUMO4, SYK, TBX21, TCF7L2, TCN1, TEK, TG, TGFB1, TGM2, TGM3, TGM6, TICAM1, TIMP1, TLR2, TLR3, TLR4, TLR7, TLR9, TMPRSS6,
TNC, TNF, TNFAIP3, TNFRSF12A, TNFRSF13B, TNFRSF1A, TNFRSF6B, TNFRSF9, TNFSF10, TNFSF12, TNFSF13, TNFSF13B, TNNI3, TP53, TPI1, TPMT, TPO, TRA, TRAF1, TRAF3IP2, TREM1, TREX1, TRIB2, TRIM21, TRPM4,
TRPV1, TSC2, TSGA10, TSHR, TTN, TYK2, TYROBP, UBASH3A, UBE2L3, UGT1A6, UNC13D, UNC93B1, VAV3, VDR, VENTX, VIM, WARS1, WFS1, XIAP, YY1, ZAP70, ZC3H12A, ZFAT, ZHX2
